# Deficiency of acetyl-CoA acetyltransferase

Organism: Homo sapiens
Source: DisGeNET, all sources
Class: Disease or Syndrome

Score 0.3 or more (1):
- ACAT1 (acetyl-CoA acetyltransferase 1)

Score below 0.1, mostly text-mined (6):
- ACAA1 (acetyl-CoA acyltransferase 1)
- HADHB (hydroxyacyl-CoA dehydrogenase trifunctional multienzyme complex subunit beta)
- ACAA2 (acetyl-CoA acyltransferase 2)
- ACAT2 (acetyl-CoA acetyltransferase 2)
- CBS (cystathionine beta-synthase)
- OXCT1 (3-oxoacid CoA-transferase 1)

UMLS: C1536500
